carbohydrate derivative binding
Mus musculus, miEAA, miRPathDB GO Molecular function mature

microRNAs (3):
mmu-miR-151-5p, mmu-miR-1948-3p, mmu-miR-27a-5p
